Set: lens subluxation
Species: Homo sapiens
Database: Harmonizome dataset DISEASES Text-mining Gene-Disease Association Evidence Scores
Set type: disease
Association: gene-disease associations from automated text-mining of biomedical literature
Measurement: association by text-mining

Genes (12):
SUOX FBN1 PEX19 KCNJ12 RPTOR CBS PAX6 THBS1 COL18A1 HSD17B1 GALT PRL
